Curated Gene Ontology annotations of one organism
Evidence codes: ISS sequence or structural similarity

extracellular region (cellular component, GO:0005576)
- P0DN67 (Tereporin-Ts1): located in, ISS

nematocyst (cellular component, GO:0042151)
- P0DN67: located in, ISS

Organism: Terebra subulata
